# ZNF879 (zinc finger protein 879)

Organism: Homo sapiens
Source: ChEA3 tissue library, all tissues
Content: genes co-expressed with the factor in samples of this tissue

Co-expressed genes (300):
ZNF530, RANP4, ZNF440, RP11-58A17.3, ZNF606, ZNF90P2, ZNF804A, RP11-153M3.1, DPYD, AC213203.1, BOLA2P3, AC002056.3, ZNF772, ZNF473, ZNF486, KLF3, CTD-2262B20.1, RP11-16E18.1, CERS5, QRFP, DOCK1, RP11-190G13.4, DPY19L3, ZNF84, SNRPGP9,
PRR5-ARHGAP8, EMSY, FILIP1, ZSCAN2, RP11-173A8.2, ZNF16, GJA9, RPL18P10, MLLT11, MN1, ZNF214, NUP54, KNOP1P4, EEF1A1P32, RAB28P5, ZFP62, CTD-2554C21.1, AL008723.1, CETN4P, HSP90B2P, ZNF665, ZNF815P, ANK2, VCF2, TCEA1P4,
ROBO2, PLPPR5, RBM41, SNRK, ADD2, GDAP1, RPL31P58, FCHO2, CEP170P1, ANKRA2, TRBV26OR9-2, NKAIN2, RP11-697E2.10, TAF2, MAGEH1, MRPS31P2, RND3, AC024060.1, MYADML, GS1-124K5.2, SGF29, CADM2, SLA, IGLV5-52, RPSAP24,
MAB21L1, AMER2, ZNF668, AC083899.3, KCNQ3, AC005363.9, RP13-254B10.1, CCP110, TERB2, TMEM167A, ZNF890P, RAPGEF2, SUMO2P19, HSDL1, ATP6V0E2, DUSP12, ERC2, HTR7P1, PAAF1, CTC-498M16.3, ZC3H11B, LDHAL6CP, CEP192, ZNF418, ZPBP2,
DLX6, USP9Y, PCDHB2, NLGN3, CNTNAP3B, PLCB1, SERP2, MARCHF6, JAKMIP2, ZFAND6, BRD8, DCTN6, RP4-614C10.1, AC004076.7, RAB33A, PNLIPP1, SOX4, TULP3, GGPS1, TSPAN5, FRMPD4, RP11-545E8.1, DBR1, SP9, ARL9,
ZNF573, VN1R83P, RP11-727F15.14, C4orf33, FBXW12, ZNF559, HNRNPDL, CTA-246H3.11, EIF2B4, RPSAP43, PROX2, REEP1, SESN3, PGAP4, SAXO5, RP11-76E16.2, CDC23, ZNF92, RAB9B, KLHL7, SPATA31G1, AC107081.1, RP11-33O4.2, CALM2, STMN1,
UNC5D, SHMT1P1, ETV1, LAMTOR3, ZNF776, RP11-146E13.5, PLXNA4, DCAF5, NDUFB1P1, COL5A3, RP5-1053E7.3, NXNL1, GSTA4, TTC32, ADAMTS16, VMA22, RUFY2, RHOT1P3, TACR2, ZNF233, PCDHB16, PAIP2, DCX, ATAT1, ACVR2A,
RAB18, PRMT2, AC141586.5, ANKRD36C, PRICKLE2, TUBA1A, CNOT7, ISCA1P1, RP11-646I6.3, GDF5, CEP170, ZNF500, SAMTOR, CWF19L2, TBP, INTS11, FHIP2A, CSRNP3, ACYP1, DNAH10OS, ZNF471, ZNF71, NRN1L, RP11-453E17.4, BTF3L4,
ELP1, DPYSL2, WDR47, SLC30A7, SNTG2, KCTD6, PCDH11X, MROH8, BLCAP, ZNF723, FOXO3B, SRP9, THAP12P9, NETO2, CCDC90B, ZNF607, UBXN2A, ATCAY, EFR3B, TOX3, USP47, NOLC1, AL645728.1, PCDH9, METTL22,
AL365202.1, H2BW2, FNBP1L, GLUD1P3, RP11-74M13.4, INTS12, SLC9C1, ENO4, ZSCAN31, FAM217B, PNPT1, AKAP5, VN1R42P, C18orf32, TXNL4B, DHRS4L1, DNM1L, DPYSL5, ACTG1P17, METAP1D, RP11-189G24.2, HTN3, TTC3, EEF1DP2, TSG101,
SCAPER, USP11, ZNF557, NOSIP, ZNF714, NAP1L3, KCNH5, CREB1, KIFAP3, RFPL1, ZNF286A, NLGN4Y, VPS13D, CTD-2298J14.1, RPAP1, KIF3A, CXADR, RP3-412A9.15, LRCH2, PHAX, RPL17P50, ELOVL6, ASMT, C3orf70, APIP,
GPHN, DDX5, RP11-80H18.3, GPRASP2, RP11-1264N5.1, CYB5R5, RAB5A, LEPROTL1, RP11-927P21.7, CTB-50E14.5, DCTN4, ELP3, ELOVL2, PNMA3, TASOR, SGCB, CNBD1, GUSBP3, PGAP1, TXNDC9, RP3-415N12.1, CES3, SNRNP27, RP11-52B19.10, TAF7
